Organism: Homo sapiens
Source: Harmonizome dataset DGIdb Drug Targets 2026
Set type: drug
Association: protein-drug associations by data aggregation and curation
Measurement: association by data aggregation

Genes (9):
- CACNG1 (calcium voltage-gated channel auxiliary subunit gamma 1)
- KCNN4 (potassium calcium-activated channel subfamily N member 4)
- CACNA1F (calcium voltage-gated channel subunit alpha1 F)
- CACNA2D1 (calcium voltage-gated channel auxiliary subunit alpha2delta 1)
- CACNA1D (calcium voltage-gated channel subunit alpha1 D)
- AGTR1 (angiotensin II receptor type 1)
- CACNA1S (calcium voltage-gated channel subunit alpha1 S)
- CACNA1C (calcium voltage-gated channel subunit alpha1 C)
- KCNH2 (potassium voltage-gated channel subfamily H member 2)

Gene list: NITRENDIPINE
Link: https://dgidb.org/results?searchType=drug&searchTerms=NITRENDIPINE
